Gene set: trigeminal nerve development
Species: Homo sapiens
Database: Harmonizome dataset GO Biological Process Annotations 2015
Description: The process whose specific outcome is the progression of the trigeminal nerve over time, from its formation to the mature structure. The trigeminal nerve is composed of three large branches. They are the ophthalmic (V1, sensory), maxillary (V2, sensory) and mandibular (V3, motor and sensory) branches. The sensory ophthalmic branch travels through the superior orbital fissure and passes through the orbit to reach the skin of the forehead and top of the head. The maxillary nerve contains sensory branches that reach the pterygopalatine fossa via the inferior orbital fissure (face, cheek and upper teeth) and pterygopalatine canal (soft and hard palate, nasal cavity and pharynx). The motor part of the mandibular branch is distributed to the muscles of mastication, the mylohyoid muscle and the anterior belly of the digastric. The mandibular nerve also innervates the tensor veli palatini and tensor tympani muscles. The sensory part of the mandibular nerve is composed of branches that carry general sensory information from the mucous membranes of the mouth and cheek, anterior two-thirds of the tongue, lower teeth, skin of the lower jaw, side of the head and scalp and meninges of the anterior and middle cranial fossae. (Gene Ontology, GO_0021559)
Link: http://amigo.geneontology.org/amigo/term/GO:0021559
Set type: biological process

Genes (4):
- DRGX (dorsal root ganglia homeobox)
- POU4F1 (POU class 4 homeobox 1)
- ISL1 (ISL LIM homeobox 1)
- TFAP2A (transcription factor AP-2 alpha)
